Compound: NIRAPARIB
Species: Homo sapiens
Database: DGIdb

Targets (12):
- ARID1A (AT-rich interaction domain 1A): JAX-CKB
- ATM (ATM serine/threonine kinase): ClearityFoundationBiomarkers, JAX-CKB
- ATR (ATR checkpoint kinase): ClearityFoundationBiomarkers
- BRCA1 (BRCA1 DNA repair associated): ClearityFoundationBiomarkers, OncoKB, PharmGKB
- BRCA2 (BRCA2 DNA repair associated): ClearityFoundationBiomarkers, OncoKB, PharmGKB
- CD274 (CD274 molecule): JAX-CKB
- IDH1 (isocitrate dehydrogenase (NADP(+)) 1): JAX-CKB
- MYCN (MYCN proto-oncogene, bHLH transcription factor): CIViC
- PARP1 (poly(ADP-ribose) polymerase 1): inhibitor, other/unknown; ChEMBL, ClearityFoundationClinicalTrial, GuideToPharmacology, MyCancerGenome, TALC, TTD, TdgClinicalTrial
- PARP2 (poly(ADP-ribose) polymerase 2): inhibitor, other/unknown; ChEMBL, ClearityFoundationClinicalTrial, GuideToPharmacology, MyCancerGenome, TdgClinicalTrial
- PTEN (phosphatase and tensin homolog): JAX-CKB
- SLFN11 (schlafen family member 11): CIViC
